negative regulation of mitotic recombination (GO:0045950)
Mus musculus, miEAA, GO Annotations indirect mature

microRNAs (11):
- mmu-miR-466b-3p
- mmu-miR-466f-3p
- mmu-miR-466o-3p
- mmu-miR-1b-5p
- mmu-miR-466m-3p
- mmu-miR-466p-3p
- mmu-miR-466c-3p
- mmu-miR-126a-5p
- mmu-miR-329-3p
- mmu-miR-466i-3p
- mmu-miR-362-3p
